# half bridge of spindle pole body

Organism: Saccharomyces cerevisiae S288C
Source: Gene Ontology annotations
Aspect: cellular component
Evidence codes: IBA biological aspect of ancestor; IDA direct assay; IEA electronic annotation

Structure adjacent to the plaques of the spindle pole body.

Genes annotated directly (4):
- CDC31 (centrin): is active in, IBA | located in, IDA PMID:8408222; IEA
- KAR1 (Kar1p): located in, IDA PMID:10428957
- MPS3 (Mps3p): located in, IDA PMID:12486115
- SFI1 (Sfi1p): located in, IDA PMID:14504268

Identifier: GO:0005825
Parent terms: is a cellular anatomical structure; part of spindle pole body
